GO term: tRNA (cytidine-N5)-methyltransferase activity
Species: Xenopus tropicalis
Database: Gene Ontology annotations
Description: Catalysis of the reaction: a cytidine in tRNA + S-adenosyl-L-methionine = a 5-methylcytidine in tRNA + S-adenosyl-L-homocysteine + H+. This modification can occur on several residues, including cytidine(34), cytidine(40), cytidine(48), and cytidine(49).
Identifier: GO:0016428
Synonyms: tRNA (cytidine-5-)-methyltransferase activity; tRNA (cytosine-5-)-methyltransferase activity
Parent terms: is a tRNA (cytidine) methyltransferase activity
Aspect: molecular function
Evidence codes: IBA biological aspect of ancestor; IEA electronic annotation; ISS sequence or structural similarity

Genes annotated directly (2):
- nsun2 (NOP2/Sun RNA methyltransferase 2): enables, IEA; ISS; IBA
- trdmt1 (tRNA aspartic acid methyltransferase 1): enables, IBA
